Organism: Homo sapiens
Source: miEAA, miRPathDB GO Biological process mature

microRNAs (4):
hsa-miR-148a-3p hsa-miR-155-5p hsa-miR-33a-5p hsa-miR-484

microRNA set: negative regulation of B cell apoptotic process
